# negative regulation of axon regeneration (GO:0048681)

Organism: Rattus norvegicus
Source: miEAA, GO Annotations indirect mature

microRNAs (10):
rno-miR-93-5p, rno-miR-26a-5p, rno-miR-216a-5p, rno-miR-212-3p, rno-miR-21-3p, rno-miR-144-3p, rno-miR-351-5p, rno-miR-26b-5p, rno-miR-21-5p, rno-miR-132-3p
